Gene list: USP18 deficiency ORPHA:481665
Species: Homo sapiens
Database: Enrichr library Orphanet Augmented 2021
Set type: genes associated with a disease
Resource: http://www.orphadata.org/

Genes (101):
ABT1, ADPRS, AGA, ALG5, APEX2, APRT, ATP6V0E1, BAK1, BRMS1, C1GALT1C1, CASP7, CIB1, CMPK2, COA6, CXCL10, CXCL11, CYB561D2, DDX60, DHRS4, DHX58, DNASE2, DNPEP, DTX3L, EDEM2, ETV7,
FBXO6, GCH1, GON7, HELZ2, HERC5, HERC6, IFI35, IFI44, IFI6, IFIH1, IFIT1, IFIT3, IL15RA, IL4I1, ISG15, ISG20, ITPA, JAGN1, LACTB2, LAMP3, LAP3, LMAN2, LRR1, LY6E, MAD2L1BP,
METTL1, MGAT2, MLX, MOV10, MX1, NAT1, NMI, NOP10, NR2C2AP, NUBP1, OAS1, OAS3, OASL, ORMDL2, OXSM, PARP12, PARP9, PI4K2B, PLGRKT, PLSCR1, POP4, PSMA4, PSMA5, PSMA6, PSMB3,
PSME1, PSME2, RIGI, RSAD2, RTP4, SCO2, SDF2L1, SEC61B, SLC50A1, SQOR, STAT1, TAP1, TIMM10, TMEM179B, TMEM187, TMEM208, TMEM35B, TNIP2, TRADD, TRIM21, TRIM25, TRIM5, UQCC4, USP18, WARS1,
ZDHHC12
